amelogenesis imperfecta
Homo sapiens, Harmonizome dataset DISEASES Text-mining Gene-Disease Association Evidence Scores

A dental enamel hypoplasia characterized by abnormal enamel formation. (Human Disease Ontology, DOID_2187)

Set type: disease
Association: gene-disease associations from automated text-mining of biomedical literature
Measurement: association by text-mining

Genes (64):
AMELX, ENAM, AMELY, MMP20, AMBN, SACK1H, KLK4, TUFT1, WDR72, CNNM4, MMP25, DLX3, FAM20A, ROGDI, ODAPH, AMTN, WDR7, SLC24A4, ARHGAP6, CNNM1, DSPP, ATE1, ITGB6, FAM20B, MSX2,
SKP1, CNNM2, MSX1, COPB2, LAMB3, RAB4A, HRAS, CLCN5, KCNJ1, DLX4, TRPV3, AXIN2, FAM20C, COL17A1, KRT14, COL1A1, MNX1, COL1A2, CLCN7, GALNT3, BACE1, PCNT, KLK5, CNGA3, MEPE,
PAX9, CACNA1C, LAMC2, KCNA5, SLC4A4, NHS, KCNJ2, UROS, GALNS, SP6, IBSP, FGF23, RAC2, HPX
